Gene group: Mitochondrial 4fe-4s assembly complex (ISA)
Species: Drosophila melanogaster
Database: FlyBase gene groups
Identifier: FBgg0002072

Members (2):
- MagR (Magnetic receptor)
- CG13623 (uncharacterized protein)
